Relations of Homo sapiens MYH4 in MSigDB transcription factor motif sets, through Pathway Commons

MYH4 has its expression controlled by CEBPA; CEBPB; FOXO4; HAND1; HNF1A; HOXA4; LEF1; LMO2; MAZ; MECOM; MEF2A; NF1; NR3C1; PGR; POU2F1; POU6F1; REPIN1; TCF4; VSX1.